Organism: Homo sapiens
Source: Human Phenotype Ontology gene annotations

Genes with this phenotype in their diseases (2):
- HLA-DQB1 (major histocompatibility complex, class II, DQ beta 1): Bullous pemphigoid (ORPHA:703, frequent)
- HLA-DRB1 (major histocompatibility complex, class II, DR beta 1): Bullous pemphigoid (ORPHA:703, frequent)

Phenotype: Anti-BP180 antibody positivity
The presence of autoantibodies (immunoglobulins) in the serum that react against BP180.
Identifier: HP:4000020
Parent terms: is a Autoimmune antibody positivity
